Organism: Xenopus tropicalis
Source: Alliance of Genome Resources disease annotations
Evidence codes: IEA electronic annotation

Associated genes (1):
- apoe (apolipoprotein E): implicated via orthology, IEA based on APOE (Hsa)

Disease: herpes simplex virus keratitis
A keratitis that has material basis in herpes simplex type infection.
Identifier: DOID:0080158
Synonyms: herpes simplex keratitides; Herpes Simplex Keratitis; Keratitis, Herpetic; ocular herpes simplex
Parent terms: is a keratitis; is a herpes simplex; is a Viral Eye Infections
